Organism: Candida tropicalis MYA-3404
Source: Gene Ontology annotations
Aspect: biological process
Evidence codes: IEA electronic annotation

Genes annotated directly (2):
- CTRG_04960 (membrane insertase): acts upstream of or within, IEA
- CTRG_06066 (membrane insertase): acts upstream of or within, IEA

Further genes annotated to more specific terms (1):
- SAM51 (Sam51p)

GO term: protein insertion into membrane
The process that results in the incorporation of a protein into a biological membrane. Incorporation in this context means having some part or covalently attached group that is inserted into the the hydrophobic region of one or both bilayers.
Identifier: GO:0051205
Synonyms: integral membrane protein localization; integral membrane protein positioning; membrane protein localization; membrane protein positioning; protein-membrane insertion
Parent terms: is a establishment of protein localization to membrane; part of intracellular protein localization; part of membrane organization
Child terms with annotated genes: protein insertion into mitochondrial membrane (1)
